PMC12227274-CUP-52-523-s001.pdf-2-CEBPB_CEBPB
Homo sapiens, Harmonizome dataset Rummagene Transcription Factor Associations 2026

Study: PMC12227274
Set type: transcription factor
Association: gene-transcription factor associations from automated text-mining of biomedical literature
Measurement: association by text-mining

Genes (29):
CEBPD, CEBPE, CEP170B, CEP43, CEP85L, CHCHD3, CHD6, CHIC2, CHMP2B, CHST11, CHTOP, CIC, CIITA, CIP2A, CLCN6, CLIP2, CLP1, CLTC, CLTCL1, CMKLR1, CNBP, CNOT2, CNTRL, COG5, COL1A1,
COL1A2, COL6A3, COX6C, CPSF6
